GO term: positive regulation of MAPKKK cascade by fibroblast growth factor receptor signaling pathway
Species: Rattus norvegicus
Database: Gene Ontology annotations
Description: The series of molecular signals generated as a consequence of a fibroblast growth factor receptor binding to one of its physiological ligands resulting in an increase in the rate or frequency of a MAPKKK cascade.
Identifier: GO:0090080
Synonyms: positive regulation of MAPKKK cascade by fibroblast growth factor receptor signalling pathway
Parent terms: is a fibroblast growth factor receptor signaling pathway; is a positive regulation of MAPK cascade
Aspect: biological process
Evidence codes: ISO sequence orthology

Genes annotated directly: acts upstream of or within, ISO (6):
- Fgf21 (fibroblast growth factor 21)
- Fgf23 (fibroblast growth factor 23)
- Fgfr1 (Fibroblast growth factor receptor 1)
- Fgfr3 (fibroblast growth factor receptor 3)
- Kl (Klotho)
- Klb (klotho beta)
